Organism: Homo sapiens
Source: Enrichr library Rare Diseases GeneRIF ARCHS4 Predictions
Set type: genes associated with a disease
Resource: https://www.ncbi.nlm.nih.gov/gene/about-generif

Genes (200):
SPAG17, SNTN, ZDHHC15, KIAA1328, CFAP97D1, AP002962.1, EPPIN, TIPE1, CCDC60, DNAH11, SPATA6L, PACRGL, DCDC1, ALMS1, ZC3H11D, CFAP70, ODF2L, CCDC27, TCTN1, CCDC169, CATSPERG, CDHR3, MAK, DNAH10, PLEKHA5,
GNAT1, IFT81, RLBP1, RBP3, GSTO2, CEP112, HSD17B2, KCNV1, SLC4A8, TRIM73, CDHR4, CFAP52, TCTN2, LRTOMT, TMEM231, RP11-455G16.1, TPRXL, EYS, ARHGAP28, ZNF891, LHFPL5, MEIOC, CIBAR2, C2orf81, TEX9,
EFCAB6, CFAP43, RASEF, TMEM232, DRC9, LRRC71, CHST6, TEKT2, EPB41L4A, CCDC150, VWA3B, TOGARAM2, CFAP69, HCAR1, ZBTB8A, HSPA4L, ZNF19, PKD1L2, CFAP206, FER1L5, ASB3, RP11-15G8.1, TSPAN19, TCF23, FSIP2,
RSPH10B, STK33, FBXO15, RP11-307A17.2, DRC8, NPFFR1, PCARE, ZNF273, POTEC, AC156455.2, CFAP65, CCDC40, CHD7, CFAP92, TMEM67, FGF13, NWD1, RSPH10B2, IMPG1, FHAD1, FRK, MBD5, SPEF2, ACOT11, SAXO2,
DNAH12, INTU, FZD3, FBXL2, IFT22, FAM227A, AGBL2, SRGAP3, DNAI7, EFHC1, IMPG2, GTF2IP7, PCDHA4, ZBTB8B, ZBBX, ZNF793, DNAL1, NEK10, FAM228B, ADGB, PGM5P2, RGR, CDKL5, DRC3, GOLGA2P5,
ADAMTSL3, TMEM212, DNAH2, FOXL2NB, STPG1, KIAA2012, MORN3, CFAP74, DRC1, CCDC146, FYB2, KIF19, SPIRE2, PDE6A, DNAH7, SANBR, ZNF621, AP4S1, WDR93, RPAP2, DNALI1, ZNF385C, CCDC157, RNFT2, DNAH3,
SPAG16, DRC7, CFAP91, RP11-153M7.3, CFAP263, ZNF471, LRRC74B, CCDC122, OLA1P3, NPHP1, CEP126, GSG1, RP11-124L9.2, FAM221A, MYCBPAP, TTC21A, SAG, EFCAB12, WTIP, DNAH6, MIPOL1, FANK1, RP5-1000K24.2, HTN1, ASPA,
IFT172, DNAH9, SPATA17, MCF2L2, UNC13C, CCDC158, CCDC30, PPIL6, RANBP17, CFAP46, RFX3, RP1-76C18.1, ZNF713, AK7, CSTPP1, FAM47E, CC2D2A, ZNF382, HYDIN, ECT2L, TTLL9, DNAAF1, IFT38, IQUB, CFAP221

Gene set: Leber congenital amaurosis
